Gene list: lipid oxidation
Species: Homo sapiens
Database: Harmonizome dataset GO Biological Process Annotations 2023
Description: The removal of one or more electrons from a lipid, with or without the concomitant removal of a proton or protons, by reaction with an electron-accepting substance, by addition of oxygen or by removal of hydrogen. (Gene Ontology, GO_0034440)
Link: http://amigo.geneontology.org/amigo/term/GO_0034440
Set type: biological process
Association: gene-biological process associations from curated gene annotations
Measurement: association by literature curation

Genes (14):
HAO2, ADIPOR1, ADIPOQ, ADIPOR2, ACSM1, ALOX12, ALOX15B, ALOX12B, SAMD1, ACOX1, ALOX5, PLA2G7, ALOX15, PPARGC1A
